Set: H2BK120ac_H9 (part 1 of 2)
Species: Homo sapiens
Database: Harmonizome dataset Roadmap Epigenomics Histone Modification Site Profiles
Set type: histone modification site profile
Association: gene-histone modification site profile associations by modification of histone near gene in cell or tissue
Measurement: histone DNA-binding by ChIP-seq

Genes (3883):
PHLDA1, PLD1, ZNF548, ATP9B, PPP2R3B, PALS1, CCNG2, NDUFAF4, LOC100128164, COX7C, FAABTP, EID3, PEX12, NEFM, QRSL1, CENPS, CCDC137, MYO5A, ZNF846, HIPK3, KLHL22, WDR75, SLC5A3, PGAP1, ZNF33B,
TMEM64, ELAC1, USP3, LIN28A, DDX42, UQCRC2, ANKIB1, PCDHGA10, LTBP1, CPSF2, PSMD7, ECHDC3, JMJD6, PPM1D, PRUNE2, CHMP1B, PYCR1, DYNC1LI2, TRAM2, DUSP3, NBN, SLC25A18, LRRC8C-DT, CCDC88A, TCP1,
NUDT5, YPEL5, LRRC8E, PBRM1, TRAPPC11, FAM171B, HMG20B, C15orf61, ABHD14A-ACY1, KDM4A, SAE1, GID8, XRCC4, POLR3D, LOC100129361, SHISAL2B, CARF, RNASEH2A, AGPS, FBXO48, ZNF442, DMTF1, RAD52, MOSPD3, PNO1,
FAM168B, CSNK1D, ARIH2, GRK6, SCMH1, UBE2L3, CPOX, TFCP2, GCC2, DCP1A, BET1, TUBBP5, WDR12, HSPA4L, PKP3, SUCLG2, SCLY, BCL10, PDE3B, TYW5, EBAG9, GTPBP3, C21orf58, SMARCAD1, KIF27,
PTS, DDX54, NINL, LIPT2, RPL21, FAM110B, DNAI4, GPALPP1, CCDC61, THAP8, FBXO28, RNH1, SPTLC1, ZNF252P-AS1, TSPYL1, SPATA18, ACOXL, TTC19, RPS6, DAAM2, MARCHF7, MAPRE1, TCF25, ZBED8, AARS1,
OLFML3, UBA52, MIR3124, UBFD1, ARHGEF17, CSTB, GABPB1-IT1, SNHG1, SKA3, TDP1, RNF126, NUDT6, PNPLA5, BZW2, GALNT3, FST, DCAF12, GRPEL1, RUFY1, RNF32-DT, NKTR, GNRHR2, LRRN2, LAS1L, PCGF1,
WDHD1, CLTA, ZNF100, CDC27, UBE2K, PAFAH1B3, NIPSNAP3B, ST7L, NOL7, SMCO4, CTSO, ATP5MC3, MTX3, YBX1, COX4I1, AMT, SFR1, EXTL3, IVNS1ABP, RPL10, PACSIN3, CA11, IGBP1, HYCC2, TSLIG2,
MAD2L1, ADAMTS16, UGDH, BOC, CAND1, HS2ST1, RERE, MED4, TRNT1, NEK8, HSD17B12, CCDC181, SHKBP1, RAB28, NUDT17, SOD1, LCMT1, ALDH4A1, CABYR, ASB3, SF3B4, ZBTB4, ARL15, TMEM164, DHRS13,
PLK4, ZNF677, AAMP, CLASP1, RSPRY1, MMS19, POLR1H, HSPA5, SRP14, PRDX6, RBM14, CDO1, PIP4K2C, MCM10, WDR18, UTP11, BRPF1, GDF15, GPRIN2, GRB14, POMT2, PTGS2, MIR4648, SH3GL3, POP4,
P3H4, RNF4, KATNB1, ZNF557, TRA2B, FHIP1A, ABI3, HMCES, SLC71A1, LRRC58, SP2, C11orf68, NUPR1, MEX3B, AKR1A1, LOC100499484, E2F7, MYLK-AS1, FNBP1, H2AZ1, ARSJ, SYDE1, CHKB-CPT1B, ZDHHC20, WDR37,
VMP1, COQ8A, MYORG, CLUL1, BMPR1A, RIBC2, RTL10, CKLF, PPP2R5E, GARRE1, ACD, CLEC4GP1, MYCBPAP, PKN2, EIF3L, ACTL6A, ERGIC1, MCC, CTNS, CBLB, KYAT3, ASPM, TPR, KASH5, GPR108,
PSMA4, ABHD18, HCFC1R1, NHLRC2, CELF1, MMAB, METTL22, TMEM128, SOX2, FANCG, LOC100134868, ACTN3, FSIP1, FAM216A, BRME1, WBP11, BOD1L1, XPNPEP3, NUDCD3, GOLPH3, FAM117B, RBM25, PON2, DTX3L, ZNF638,
APLF, DUSP11, TRAPPC1, ARHGEF10L, TMEM18, PPM1F, SLFN13, RNF170, OPN3, EPRS1, ZNF875, GINS4, WTAP, TBCK, PNPT1, FBXW4, SLC12A4, CCDC171, ANKRD13A, PLPBP, C18ORF21, ASGR2, ZNF737, DCAF7, GTSE1-DT,
C1D, ASH2L, LOC100129917, METTL18, USP47, ALDH1B1, RNF114, IGDCC3, SETDB2, PDIA3, NOP10, VPS28, VIL1, RIC3, TMEM187, NMD3, SMIM14, PALS2, P2RX6, NMRAL1, MED31, GOT1L1, GNPNAT1, RFC1, PSME4,
GTPBP1, NDUFA12, THUMPD1, PANK1, NGRN, POPDC1, LNP1, DOCK4, ERCC3, RPS27, APOM, MAK16, ASIC2, ANKLE2, TAPBPL, HAPSTR1, LTC4S, SERHL2, PURB, SLC25A48, SEC24A, TM9SF1, TMEM79, HMGN4, YWHAE,
PIBF1, DHX9, TSPAN14, HSCB, PRKRIP1, PSMB4, PCIF1, KCNQ1DN, BIRC6, SREK1, ATG13, KPTN, WEE1, RUFY2, CIAPIN1, TUBB6, GPM6B, GPR143, GABPB1, SPATA6L, AAK1, RNF152, ATF2, ZNF880, NELFCD,
PRKCG, DICER1-AS1, SCARNA17, LRRC8D, FANCF, SYT5, DTNA, NSD1, DDX23, TAF15, TP53BP2, SPATA24, OARD1, PPIL3, ZNF134, WDR48, C1S, HASPIN, NUP160, TBC1D32, RAD23A, GNG5, NME1, FNDC11, TMEM259,
DLEU7, SECISBP2, TRIM66, KIF20B, FSCN1, UGGT2, PSPC1, CCDC43, RBM26-AS1, GPR55, PKIA, TPM3, MAP3K21, HM13, C1QC, ZNF544, LAD1, MTHFS, ZNF493, RBM12, ALX1, RTF1, RABGEF1, TXNL4A, MAU2,
CCNB1, IRAK3, MARK3, ANKRD12, MAP4K5, MOCS3, ASCC3, APOBEC3B, FTCDNL1, PYCR3, PDE4A, ACSL3, GOLGB1, PCGF6, RIBC1, ANXA7, MYL12B, SFMBT2, AP4B1, PMS1, GTF3C6, NFX1, IKBKB, ATP6V0E1, TXNL1,
MIR4515, COPS8, TYW2, UBE2D3, FAM234A, C5orf34, EEF1B2, CNNM4, STRIP2, SMG8, SAP30BP, CHTF8, C12orf43, COG1, PCK2, ZNF785, LDHB, FAM47E, RABEPK, BUD13, GAK, CXorf58, G3BP2, TGFB1I1, RHEB,
EMG1, RBBP8, CHRNA5, OTULIN, NDUFB9, NRIP1, ERG28, CENPU, TIMM8A, ENDOV, EEF2K, SSC4D, TRABD2A, RBM19, SSBP1, TUBGCP5, GMDS, GRIPAP1, MED13, DERL2, B3GALNT1, TOE1, ZNF551, NBR2, GALNT14,
RNF20, IFT70B, ESRP2, GBGT1, HNRNPC, LPAR5, TSN, OIP5, ZNF345, NTAQ1, HECW2, GTF2F2, SPAG4, TSPYL4, SSB, ZNF473CR, RBM34, RIT1, ZCWPW1, KAZALD1, HNRNPH2, SACK1D, GPR37, SCG3, BLCAP,
EYA3, ZNF232, PMS2P1, C19orf81, VDAC1, SMARCD1, PSMB5, COQ8B, CUL2, STS, PTBP3, SFT2D1, TRIP13, ATAD1, VMA22, ABHD14A, NDC1, OXNAD1, RECQL, BAG4, TMA16, GPR180, AMACR, PEMT, PSTK,
PER3, RABGGTA, RTKN, MDK, VGLL2, TIMM22, DUSP12, AVL9, UBE2C, SH3YL1, RRM1, DEDD2, SUMO1, SCN8A, POLE4, ZNF613, CENPC, THOC5, CCNJL, ZFP64, SFXN4, HIBADH, ENHO, GTPBP4, CHST14,
SLC2A10, PIGV, TTC12, PAFAH2, ZBTB17, PAQR9, MTARC1, LOC100506314, NHEJ1, COPS3, ACSBG1, INPP5B, GPAM, DNPH1, PEX39, NDUFB3, DRAM2, COA7, FGF14-IT1, LINC00862, SNX11, ALS2, IPO7, LOC284648, GET1,
MATR3, EXOSC9, PPP4R3A, FLVCR1, CERT1, EIF2AK2, C9orf78, RUSF1, RSBN1, MTFR1L, NPTN, SNORA13, HNRNPA1P10, MSANTD4, CCT4, ZNF653, SHC4, LRP6, SHMT1, SUMF1, TCEANC2, LMAN2, SLC30A7, DPP4, H2AC11,
FMC1, CCNB1IP1, ALPL, ZFYVE27, HSPE1, PTPMT1, MCUR1, CRELD1, TST, C2orf69, C1RL-AS1, SNHG5, FAM91A1, SLC39A11, BORCS7-ASMT, CCDC66, BRD9, ANAPC13, QPCTL, DDX1, ZSCAN2, ING2, FAM193B, CCDC82, NPRL3,
MIR1908, HLTF, TERF1, WDFY3-AS2, C8orf33, RPS6KA4, AP5M1, MRPL46, TXNRD2, SLC29A3, SYCP2L, FBXL20, RNF187, BLOC1S2, MTF2, POLE2, CHRAC1, CLK1, CENPM, JPX, IRF2, SNX6, ZBTB37, ZNF836, FNDC3A,
RFXANK, FSD1L, RPL24, ERMAP, CYB5R2, RPL30, RELB, GPATCH2L, DTYMK, GEMIN8P4, PRECSIT, NUP153, UBE2N, RBM39, IDNK, TUBG1, C6orf52, DIS3, TMEM120B, PLPP7, VPS4B, ELP4, CACTIN, ACTR3B, ATP5MC2,
METTL4, RNF7, TRIM59, H2BC21, BPHL, FAM32A, BUD31, ZNF486, ECSIT, DHX34, COX11, DCTN5, CCDC50, KRABD5, MIR632, STUB1, ADAR, CHIC2, CCT6B, TTF2, MED28, EID2B, CDK5RAP3, PAWR, CYP51A1,
NKRF, SLC25A32, SNX16, ZSCAN21, DCAF11, EZH2, SLC25A13, RWDD4, RGL1, FLAD1, GBE1, DENND6A, ZNF615, PDZD7, ZNF584, MRRF, HNMT, SETD3, CDC73, NPC1, MED18, CAB39L, PAPOLA, GATAD2B, TOMM7,
PIAS3, GCN1, PIP4K2B, RPRD1B, DNAJC3, ZNF57, MIR4727, STAMBPL1, PAF1, RBL1, TMEM42, TGFBRAP1, MANBAL, CNST, BRAT1, CAMKV, AZI2, ZNF429, MAP3K7, DPM1, DDX50, SPATA12, RAB4B-EGLN2, ANKZF1, CLPX,
CBX3, LUC7L3, ARPP19, C14orf93, FKBP3, SPTBN1, SWAP70, SNHG8, ANAPC1, BLTP3B, DHX38, VIPAS39, CRYZ, CHMP2B, ATRAID, HMGB2, MAP3K14, PSEN1, PHB2, IFIT5, WDR27, EIF3A, ANKRD49, ANKRD17, CTH,
GMPPB, GAR1, FBXO33, DNAJC9-AS1, SNHG6, PSMA3-AS1, NFE2L1, ABI2, AP1S2, SMC2, SDHC, HSD3B7, ECD, MIR4442, SMIM20, ECH1, SNORD54, TAF12, NEK9, RBBP4, CD24, RFFL, MANBA, BRF2, POLDIP3,
L3HYPDH, RAE1, LRRC41, PCNX4, LYSET, POFUT1, FBXO17, EIF3I, SIRT1, HORMAD2, ARPC5, SMC1B, CRPPA, NUP188, EFCAB13, DNAI7, TAF7, LOC400940, PPM1N, MNS1, KIT, UBE4A, DHPS, SPA17, GOLGA4,
CYP2R1, CEP120, ZNF101, TIMM44, GMFB, PCDH1, TBC1D22B, FAM111B, MTHFD2L, B3GNT3, LRRC40, SDHAF4, EVI5, RCL1, NVL, TPP2, COQ7, ARHGEF12, CDCA4, EXOC5, LYN, SLC37A3, SHB, FBXO38, TMEM138,
ATP5PF, RHOJ, SCCPDH, BIRC5, ANGPTL2, MCCC2, OCIAD1, NUDT18, EFCAB10, SNORD74, POLR2A, MRAS, GPR161, CCDC88C, NCOA7, ZNF569, HLA-H, OST4, NHP2, SNX32, SACK1B, CFAP44, SPOPL, PHLDA3, GNA13,
ZNF358, FBXO11, DHX57, PPIF, ACBD6, CNTROB, NFE2, ATG12, ABCE1, ZMYM1, TMEM126B, ARFIP2, TOM1L1, FBXO5, DNAJC13, PRMT3, RNF139, PIKFYVE, FAM161B, TUBG2, RAN, DAAM1, CDIN1, MRPL50, HCG11,
TMUB2, ARK2C, ZNF501, UBLCP1, CDC123, RNU12, F13A1, LOC100505666, RAD1, MZT2B, DANCR, POLR2M, MPHOSPH6, SOX12, ATP1A1, OGA, RSBN1L, NAP1L4, CHERP, TRMT5, MRPS12, MESD, CHUK, CFAP20DC, RCOR3,
MNAT1, ATP6V1A, KCNG1, COG2, KMT2E, CFAP97, LINC02872, GPC2, LOC644656, KCTD9, UBE2I, APOB, AK5, EIF3D, DDIAS, FAM204A, PADI4, GALNT7, DHX36, ESCO1, DDX19B, NPM1, FADS2, CRY2, PHF14,
SS18, SLIRP-OT1, NCOA2, FGGY, ZNF660, PCMTD2, HOMEZ, PRPF3, ZNF793, LOC647323, TAF2, ZFP91-CNTF, RPL4, NKIRAS1, AMZ2P1, ZFHX4, SNRPC, SMG9, AP1AR, KIF7, RNF167, GSTO2, RFX3, SLC4A3, RITA1,
EXO5, TPPP3, B3GAT3, NUCB2, SLC20A2, YIF1B, ACLY, DHX8, KRAS, PTOV1, PYCARD, H6PD, PTER, RBM3, GAB1, CCDC51, SNAPC3, SLC35A3, TPRA1, SHPRH, ZNF24, EAPP, MIR4530, SRSF7, AAR2,
DEK, C12orf56, LTA4H, MIR484, TBCEL, SUGP1, ATRNL1, SDAD1, RBBP6, LOC400620, BRAP, DZANK1, RNPS1, UQCC1, MLEC, DDR2, USP18, MRPS6, DFFA, ELOC, SLC3A2, COPS7B, GPR63, SPMIP3, PSD3,
NDUFS1, DNAJC27, RRP36, STARD4, ILF3, NUMB, DRC1, TRIM37, KIF22, MIR2392, RNF34, RGS2, SLC5A10, SEC24D, DCAF6, CATSPERZ, KCTD10, LOC100130987, ALKBH1, ZNF791, ARHGAP5, ZNF684, GPHA2, ATAD2B, TOR3A,
MRPL15, QNG1, SFXN2, TMEM41A, DNAJA1, BMS1, ACTC1, HSP90AB1, CYB561A3, BABAM2, NAT10, MORF4L1, MAGOHB, CENPO, MOAP1, MAP3K6, TSEN2, SP3, LOC100505658, MIS18BP1, MARVELD3, PLEKHF1, LSM14A, ANP32E, BTN2A3P,
NIF3L1, RHBDD2, BCL9, MVK, SWI5, ZNF512, STRN4, DNAJA3, RPS2, TIMM17A, TMEM209, THAP6, USP20, JRKL, WDR41, ING1, FMR1, CD40, MAPT, MIR647, ARL5A, ZNF418, NBR1, NDUFAF6, CATSPERD,
TMEM220, CEP57L1, TAF8, SACK1E, TMCC1, MRPL52, ABHD10, LOC100294362, GAA, SNN, SMC6, MIR320B2, RPL10A, PCID2, IGF2-AS, ALAS1, PGRMC1, KDM4C, KLF7, TIMM13, UTP25, FBXO42, KLK8, LOC100506368, KDM6A,
SYAP1, TRIP11, B2M, HIKESHI, KCND2, ARIH1, ARL2, MAIP1, OLMALINC, SNORD55, UTP18, AARSD1, TMEM50B, EMC4, IFIH1, GDI2, PHYHIP, MMADHC, SLC25A44, TUBGCP3, SERINC3, LYRM4, GGCT, BDNF-AS, PNRC2,
ORMDL1, TUG1, EIF1AX, RNF38, RPS13, TGDS, TMED1, FDX2, GTSE1, NUCLEOLIN, HMGN2, RAB11B, PIM1, PRICKLE2, CATSPER2P1, DHCR24, C4orf36, OMA1, EXTL1, WARS1, ZNF813, MRPL47, MIR1539, SIL1, EGLN3,
ZNF160, ARRB2, MSH2, MTX1, KBTBD2, SETX, HSPE1-MOB4, PPP2R1B, HSPBP1, PTCD1, LRP12, ATG10, EPHX4, NME1-NME2, ATG101, NUBPL, IGLON5, SRSF11, GFOD2, INSIG1, SMIM15, ADAMTS12, NQO2, ATP2A2, IFNGR1,
DESI2, DNAJB12, SLC29A2, BBOX1, DDX60L, NME3, SCYL1, MDM2, FANCD2, SGO1, RBM48, ZCCHC7, DTWD2, CKAP2, MTREX, CENPA, RECQL5, UTP4, TMEM9, SDE2, PAFAH1B1, CC2D1A, ORC1, MRPL51, UBXN2B,
HNRNPF, SF3B1, UCHL5, NGF, MCEE, CCDC174, TRHDE, PPWD1, TMEM80, STT3A, BUB1B, CBY1, RALBP1, LINC03042, ITGB1, SEC11A, SRRM2, EIF6, TAB2, PNISR, CASC2, BARD1, ACTR1B, ZNF622, NAA35,
RLIM, FAM20B, ZNF140, UQCRQ, DDX6, CDKN3, DCTD, ALMS1, PMPCA, SRRT, STAMBP, ZBTB6, ZNF621, GADD45B, ANXA9, PLEKHO2, DIMT1, SLC39A13, CDC26, KCNK1, RHBDD1, ERV3-1, STX12, ZBTB26, TASOR,
VOPP1, CKLF-CMTM1, DECR2, HBP1, DLAT, NPL, SUCO, LAMP1, ECEL1P2, TXNDC17, BCAS2, RPF1, SEC61B, ZNF333, GNPDA1, FLOT2, LRRC57, DYNLL1, BORCS7, ZNF75A, PTPN4, HDAC10, PCDHAC2, NUCKS1, TAF5L,
ERCC6L2, SLC9A8, CDC5L, ACAD10, EXPH5, SSX2IP, MMUT, PIK3R3, PCNA-AS1, ADA, HERPUD1, CNPY2, PLA2G3, ZNF18, RNF214, PLEKHF2, CEP44, ADAM15, EEFSEC, TENT4B, SYNGR4, EED, DKC1, CDH3, SELENOF,
MSX2P1, KNL1, NOM1, ZNF367, TRIAP1, FLJ30679, TNPO3, UBE2B, ENTR1, F3, HADHB, DHX29, RTCA, GUSB, KIF21A, WAPL, CPD, KICS2, MYNN, MCM4, CAMTA1, MTCL3, LOC100507462, CTSA, PCOLCE2,
OSBPL3, ECI1, BCKDHB, EIF3G, FLCN, ZNF10, CPSF4, EEF2, URB2, BORCS8-MEF2B, ZNF606, B3GALNT2, FNTA, TROAP, NAA80, CDC7, SREK1IP1, LRCH4, GUCD1, BTRC, MKLN1, POLRMT, HBS1L, DSP, MYL7,
DHCR7, CWC22, PSMA3, ABCC5, TPI1, COA5, DCBLD2, ZNF142, MBOAT1, SSNA1, LIAT1, EARS2, WDR62, ZSWIM4, CETN3, BRIX1, C22orf42, TMPO, PTPDC1, PPRC1, PPM1L, TADA1, VWA3A, CPNE8, INTS14,
RBM26, FYRD1, TFDP2, TRNAU1AP, STAT6, APOBEC3C, AHSA2P, ATAD2, EMP2, ZNF184, VPS35, MRPS27, CLDN12, AFG1L, JUN, CFAP418, E2F5, EMC1, SLC25A3, MAN2A1, PTH1R, TPMT, HNRNPR, NOS1, TFPT,
HTR1E, BET1L, EAF2, TMBIM4, SPNS1, POLA2, EFR3A, DNAL1, DDX55, THAP5, ZBTB43, ZNF20, IQCB1, STAG1, ABCC10, RNF6, ERGIC2, MYO3A, SPMIP5, BMP7, MRPL44, SETD9, FLJ22184, TNIK, PSMA6,
NFKBIB, CDCA5, TXNDC11, CLCC1, RPS7, ZNF513, ARMH3, SIRT2, RPL3, RPL31, USF1, UFC1, CCDC86, VGLL3, SEPTIN11, ZNF214, LZTS3, ZNF384, NQO1, KATNA1, EME1, YIPF6, MICOS10, IFNAR1, ZSCAN9,
FANCC, CPEB3, TMX2-CTNND1, CCDC34, UTP3, DELE1, RNF113A, MCM5, ARHGEF10, MARCHF6, HAT1, MBOAT2, FOXRED2, IFT81, LOC339529, LIMK2, YTHDF3, AIDA, SLC41A1, GLT8D2, RPS23, LIMK1, ARMCX5-GPRASP2, LOC100128682, GGNBP2,
LIPT1, VPS13B, AIMP2, TRAPPC4, PCSK4, R3HCC1L, MEAF6, CCDC25, SRSF6, RELA, PCDHB15, NUDT2, UGCG, IRF7, L2HGDH, CPZ, ANXA4, SNRNP25, ZGRF1, FAM120A2P, AHCYL1, DHRS7B, CDK4, UBE4B, SNORA57,
F2RL1, SDSL, BCS1L, SLC16A13, PEX1, PSMC6, ESF1, CFAP77, SC5D, CLN3, DNAJC30, C11orf58, HACD3, KLHDC9, WDR20, EMC10, TMCO6, EIF3B, ZMYM5, CENPQ, ALDH16A1, LOC100130950, NEU4, SRP72, MRPS30,
TTLL4, NCAPG, HOOK3, TBC1D15, SLAIN2, STOML2, LYSMD3, SWSAP1, WDFY2, NIT2, GOSR1, SNHG4, SPATC1L, ROCK1, ABITRAM, MAPKAPK5, HEATR1, RCE1, MAP9, SGCB, UNC50, MBD1, MIR4738, TMEM14C, POMP,
MIR4522, COPB2, ST7-OT4, ZNF532, GADD45G, SERPING1, CENPK, ZNF71, LRRC23, DCP2, ZNF281, TMEM167B, PLEKHM3, NSUN3, PEX11B, RPL36A-HNRNPH2, USP11, RTRAF, TMPRSS2, BICRA, ZC2HC1A, ARHGAP10, BRCA1, OBI1, SPCS3,
SNHG20, LZIC, MIOS, LPP, MCM6, RFC3, ZNF644, THADA, EOLA1, MIR4781, CHD6, CYP39A1, PLIN2, CNNM2, ACOT4, MIR4449, CDK8, FLVCR1-DT, CCDC102A, GRIN2D, KATNIP, MIR423, ARHGEF16, SNX14, LCOR,
CHST6, C2orf76, ZFPM2, TTLL1, LDAF1, LZTFL1, CLGN, SPHK2, ARID3B, FECH, CXCL5, BCL7B, CENPP, NEK11, HYI, TSC1, PEX11G, SPATA2, DLL3, TMEM260, EIF2S3, RSU1, IARS1, PVR, CWC25,
DBF4, GOLGA3, NEDD8, OPA1, SNX13, PMPCB, EXD1, NUP88, ZNF594, DLG5, RSPH14, MTHFSD, ATXN2, ARF4, RBCK1, ZNF428, RMND1, ETFRF1, SNX21, AKAP8, WASF1, HDLBP, ORMDL3, CEP76, SUSD3,
RPL37, ARL5B, CZIB, NUDC, KCP, DEF6, TRMT10C, C11orf65, HSPA4, RAB34, ZNF250, AGPAT5, SFSWAP, ARID4A, NUDT19, RABL3, ZBTB35, CLCN3, PROM2, RPL35A, CDK13, TGOLN2, RAB7A, PLAAT1, DRAM1,
GRK3, AHCYL2, CPSF7, SLC25A38, CCDC191, GGA3, TMEM126A, RPL13, CCDC90B, CHCHD5, RING1, GNB1L, DLG4, TRIM44, MIR3654, MRPS28, WASH2P, ZNF543, WDR76, TARDBP, ATP6V0B, DCTN1, GATM, ATRX, CCDC121,
PSEN2, DZIP1L, ZNF385D, HMG20A, DOLK, CDC25C, AZIN1, GBA1, RPL39, TIGD7, MON1B, ZBED3, CTAGE1, PARP9, CD2AP, SNRPD3, MTPAP, QSER1, NOP9, JKAMP, CFAP300, STIL, ISCU, XXYLT1, ASPHD1,
ICA1L, ZNF410, RAB33B, VEZF1, MPND, PHF20, ZNF180, TMEM101, DSE, ANXA6, SEC23B, RPRD1A, SPIDR, TARS1, ZNF391, ASAP3, ANO9, FUS, ORC5, FJX1, FBXW2, BTBD8, YWHAG, HIF1A, STXBP3,
CFAP90, MRPL34, UBE2V2, PTPN23, ZBTB25, UPF2, LMBRD1, ZNF74, BZW1, PIGM, FAM168A, FBXO7, LOC100288842, MLKL, SPAG5, ATP5ME, PALB2, USE1, LOC100288069, ICAM1, RAB8B, PIP4P1, DR1, ZNF528, NME6,
DCP1B, OIP5-AS1, HMGN1, SPTSSB, TYK2, DTX3, FUT9, IFNGR2, MAGED2, CWC27, MED30, TNRC6A, CASC3, FANCI, ZFP30, ANAPC10, KIF14, PET100, TANC1, RBM23, GARIN5A, APOO, SAFB, ZFAND3, POU6F1,
SDF2, INTS10, ZNF346, PLK2, RAB4B, ETNK2, TRRAP, NHLRC1, YEATS4, YWHAH, RCAN3, ERAP1, SERBP1, SGF29, PRKAG1, RHBDD3, SYNGR1, BST2, FBXL17, GTF2A1, C21orf91, LOC100630918, SRP19, CD164, SNF8,
HAX1, HACD2, DCAF4, FAM47E-STBD1, GOLM1, PHOSPHO2-KLHL23, DHX40, DUSP6, ERBB3, PFN4, THUMPD3, TGIF2, HCG18, INKA2, PSMA1, PBX4, ST14, ACSM3, KLF11, RRN3, SDCBP, TRPM7, MTR, TMEM33, OXLD1,
TM2D1, RPS15A, SF3A3, KHDC4, USP1, FRAT1, CDC14A, HSPA14, MACC1, CDR2, RPP38-DT, LTAP1, C6orf120, ENC1, SCN5A, CCDC59, BYSL, USPL1, LRRCC1, ZNF598, CENPF, DRAP1, B4GALT3, FAM161A, SIK3
